Disease: arthrogryposis, renal dysfunction, and cholestasis 2
Species: Rattus norvegicus
Database: Alliance of Genome Resources disease annotations
Description: An arthrogryposis, renal dysfunction, and cholestasis that has material basis in homozygous or compound heterozygous mutation in VIPAS39 on 14q24.3.
Identifier: DOID:0111354
Synonyms: ARCS2
Parent terms: is a ARC syndrome
Evidence codes: IEA electronic annotation

Associated genes (1):
- Vipas39 (VPS33B interacting protein, apical-basolateral polarity regulator, spe-39 homolog): implicated via orthology, IEA based on VIPAS39 (Hsa)
